LB1047-RCC
Homo sapiens, Enrichr library DepMap WG CRISPR Screens Sanger CellLines 2019

Set type: genes whose CRISPR knockout reduces the fitness of a cancer cell line
Resource: https://depmap.org/

Genes (404):
PRB1, GTF3C4, CTU2, NDUFA1, GLE1, C19orf53, URM1, RTEL1, AK2, EIF3H, VPS53, ARL10, XRCC4, GTF2IRD2B, IPO7, H2AC20, SARS2, ATAD1, MRGPRX3, BARD1, NDUFAB1, RGPD1, GPHRB, CTC1, GNB1L,
NSMCE2, RNF8, PGK1, LAMTOR1, PABIR1, SHLD2, MPHOSPH6, TAS2R30, LENG1, TELO2, ACIN1, LIN54, MAPRE1, ESCO2, COG1, WWTR1, TMEM258, SPTLC1, PRDM10, PTPA, PPIE, FLCN, HIGD1A, BMPR1A, FEM1B,
GPATCH1, AMD1, ITGAV, GET3, NXT1, PFDN5, FUBP1, FAR2, CRIPTO, FXN, CD8B, CSK, VOPP1, RPN2, HGS, PTP4A2, COX20, MOCS3, ARID4B, GPHRA, RAD51B, KDSR, VPS52, VPS33A, RBM10,
CLASRP, TPRKB, VCX2, KRTAP5-8, TIMM22, TEAD4, SLC25A5, FRG2C, LYZL2, SUCLA2, KRTAP9-6, CTU1, ARFRP1, DNAJC9, DET1, MRPL49, NDUFA5, RTCB, CUL1, IGLON5, MATR3, WDR24, CCDC174, LLPH, KTI12,
NDC1, TRAPPC13, TLK2, ADAT3, RNF103-CHMP3, FDXR, PPAN-P2RY11, DDX3X, UQCRH, NOC4L, TPI1, HSCB, SNAP23, CCDC144A, RBM18, ORC5, EIF4B, APOOL, DPAGT1, IDH3A, MARS2, NUMA1, TEN1, ZC3H13, ALG6,
C3orf38, CIAO2A, COX7C, RRAGA, ACTR3, KLF5, TM9SF3, THG1L, YWHAZ, WAC, MMS19, MED29, NAA25, EIF4G2, PNISR, YIPF5, TEAD1, HMGB1, EEF1G, ELOF1, STIL, DRD5, MYH9, BAK1, NOP9,
NOC3L, VPS54, USP8, INTS5, POLR1E, MLST8, CFLAR, USP7, TFDP1, PTBP1, LAMTOR2, PPP6C, TSEN2, NDUFS2, POLR1D, SART1, ICE2, INTS12, ANLN, TRA2B, GPX4, PRP4K, ATP5F1B, ELMO2, BCAP29,
ADH5, EAPP, LCE2B, SCGB1C1, UFC1, UGP2, RAPGEF6, NDUFC2, HNRNPA1, HSPD1, NUP42, SRF, XPOT, NCOA6, FAM86C1P, LGALS9C, WDR46, SPTLC2, RRP36, GTF3C3, MRPL19, PRRC2C, SLC33A1, CDS2, CHMP5,
H2BC17, GET4, PRKRIP1, SUGT1, VPS37A, RAPGEF1, VEZT, DDA1, CA5A, NPHP3, MUC20, SLC4A7, EIF4G1, GMNN, RPS19BP1, DNLZ, HNRNPM, SRPRB, TAPT1, TOE1, FCGR1A, MCTS1, SEC61B, KIF20A, RAB6A,
KRTAP4-8, RWDD4, OLA1, CDCA5, EP400, ETFRF1, CD3D, DCP2, UBA6, RASA4B, CDIPT, FBXO42, NBPF4, CCDC12, MTIF2, DDX51, TIMM29, TUBG2, PFN1, ACBD7, MIS18BP1, PCM1, ARHGAP29, XRCC2, COX6A1,
SLC25A38, ATP5F1C, CMTR1, ING3, WDR73, PIGY, ATP5PB, HIGD2A, SYVN1, NDUFB1, DRICH1, NRDC, GAPDH, TRIM49, ASH2L, BRD1, OSBP, VPS13D, PARD6B, COXFA4, NDOR1, CMC1, TOMM7, H2AC18, KCTD10,
EMC7, DNMT1, COQ2, RPN1, RIC1, TRIM37, DCLRE1B, AIFM1, PKN2, LAGE3, RTRAF, SFTA2, SCYL1, DNAAF10, CDC25B, UTP23, DOLK, NUP35, VHL, TAF2, OIP5, TSLIG3B, SRP14, SEPSECS, BRD7,
CBLL1, CNOT1, PTMS, XRCC3, MAP1LC3B, STRIP1, EXOC1, OGDH, LIMS1, SRP72, TSEN34, SUMO1, PPP1CA, NSMCE3, UNC50, UPK3BL1, PRAC1, ACTB, POT1, BOLA3, CCAR1, NDUFA6, COG8, MEAF6, NAE1,
AP1S2, PPP2R3C, CNOT9, GTF3C5, RRAGC, SEC23IP, ZFX, POTEG, RAB1A, HNRNPA2B1, ZNF431, VPS41, MRPL11, NDUFA13, DNAJC2, ACTR1A, PSMD8, ELP2, DHX33, STN1, YAP1, CEP104, GCSH, ALG13, VBP1,
VPS16, PYURF, NDUFV1, RMI1, KDM2A, TOMM20, POLR2M, ORC3, PAX8, SMS, NDUFA9, LAMTOR4, GTF2H4, PIK3R4, NAA35, BZW1, SHQ1, RALGAPA1, SCAF11, IDI1, H2AC12, UBA5, UFM1, GPI, CCNB1,
GOLT1B, ALG10B, UBE2S, ARHGAP11A, NAA38, LYRM7, TRMT6, PDSS1, HUS1, GAGE12H, TFAM, ELP5, DHX35, KMT2A, CKS2, ATL2, FAM133A, RIMBP3B, FAM133B, PIK3C3, VPS35, MIOS, GFER, MMGT1, ZNF443,
TAAR1, PPP1R15B, DDX1, PPIL1
